Organism: Canis lupus familiaris
Source: Gene Ontology annotations
Aspect: cellular component
Evidence codes: IBA biological aspect of ancestor; IEA electronic annotation; ISS sequence or structural similarity

Genes annotated directly (3):
- CCDC18 (coiled-coil domain containing 18): is active in, IBA
- CCDC66 (coiled-coil domain containing 66): located in, IEA; ISS
- CSTPP1: is active in, IEA | located in, IEA

Genes annotated directly: is active in, IBA | located in, IEA (11):
SSX2IP, CCDC13, PCM1, WDR62, CCDC57, ZMYND10, SAXO6, CEP131, CCDC14, KIAA0753, C2CD3

Genes annotated directly: located in, IEA (46):
CCDC61, LRRC49, A0A8I3PHH5, SPAG5, CFAP53, IFT74, PARD6A, CCDC112, PCNT, FNIP2, MAP3K11, FAM184A, TRAT1, EXOC7, CEP63, KIRREL2, CENPU, TTC8, CEP162, DZIP1, CFAP263, WDR90, RAB11A, BBS4, ALDOA,
TLN1, BBS1, BBS2, CYLD, PIBF1, CEP72, CEP20, KATNA1, TBC1D31, HOOK3, MICALL1, CEP68, ALDOB, MIB1, PATJ, PLK1, BBS5, MCRS1, CEP290, PIK3R5, TUBG2

GO term: centriolar satellite
A small (70-100 nm) cytoplasmic granule that contains a number of centrosomal proteins; centriolar satellites traffic toward microtubule minus ends and are enriched near the centrosome.
Identifier: GO:0034451
Parent terms: is a cellular anatomical structure; part of centrosome
